Organism: Mus musculus
Source: miEAA, miRTarBase mature

microRNAs (1):
mmu-miR-124-3p

microRNA set: Arhgef10l
